Organism: Homo sapiens
Source: miEAA, NPInter mature

microRNAs (24):
- hsa-miR-338-3p
- hsa-miR-326
- hsa-miR-370-3p
- hsa-miR-199a-5p
- hsa-miR-328-3p
- hsa-miR-342-3p
- hsa-miR-449b-3p
- hsa-miR-331-3p
- hsa-miR-339-5p
- hsa-miR-34c-5p
- hsa-miR-449a
- hsa-miR-199b-5p
- hsa-miR-3129-5p
- hsa-miR-27b-3p
- hsa-miR-147b-3p
- hsa-miR-324-3p
- hsa-miR-29b-2-5p
- hsa-miR-760
- hsa-miR-29a-5p
- hsa-miR-34a-3p
- hsa-miR-125b-5p
- hsa-miR-125a-3p
- hsa-miR-330-3p
- hsa-miR-4319

microRNA set: ABHD17A
